# GO0060292 long term synaptic depression

Organism: Rattus norvegicus
Source: miEAA, miRWalk GO mature

microRNAs (3):
- rno-miR-132-3p
- rno-miR-21-5p
- rno-miR-494-3p
